Organism: Homo sapiens
Source: Enrichr library DSigDB
Set type: genes related to a drug: targets, kinase assay hits, perturbation signatures and literature links
Resource: http://tanlab.ucdenver.edu/DSigDB/DSigDBv1.0/

Genes (42):
- ANP32B (acidic nuclear phosphoprotein 32 family member B)
- APEX1 (apurinic/apyrimidinic endodeoxyribonuclease 1)
- AR (androgen receptor)
- ARHGDIA (Rho GDP dissociation inhibitor alpha)
- ATM (ATM serine/threonine kinase)
- CASP3 (caspase 3)
- CASP8 (caspase 8)
- CASP9 (caspase 9)
- CDC25B (cell division cycle 25B)
- CDKN1A (cyclin dependent kinase inhibitor 1A)
- CHEK1 (checkpoint kinase 1)
- CHEK2 (checkpoint kinase 2)
- CYP1A2 (cytochrome P450 family 1 subfamily A member 2)
- CYP2C19 (cytochrome P450 family 2 subfamily C member 19)
- CYP2C9 (cytochrome P450 family 2 subfamily C member 9)
- CYP2D6 (cytochrome P450 family 2 subfamily D member 6 (gene/pseudogene))
- CYP3A4 (cytochrome P450 family 3 subfamily A member 4)
- ESR1 (estrogen receptor 1)
- GSTA1 (glutathione S-transferase alpha 1)
- GSTM1 (glutathione S-transferase mu 1)
- GSTP1 (glutathione S-transferase pi 1)
- GSTT1 (glutathione S-transferase theta 1)
- H2AX (H2A.X variant histone)
- INHBA (inhibin subunit beta A)
- MAPK1 (mitogen-activated protein kinase 1)
- MAPK3 (mitogen-activated protein kinase 3)
- MGST2 (microsomal glutathione S-transferase 2)
- MYC (MYC proto-oncogene, bHLH transcription factor)
- NPM1 (nucleophosmin 1)
- PARP1 (poly(ADP-ribose) polymerase 1)
- PTGS2 (prostaglandin-endoperoxide synthase 2)
- SERPINC1 (serpin family C member 1)
- SERPINE1 (serpin family E member 1)
- SMC1A (structural maintenance of chromosomes 1A)
- SMC3 (structural maintenance of chromosomes 3)
- TF (transferrin)
- TFPI (tissue factor pathway inhibitor)
- TGFB1 (transforming growth factor beta 1)
- THBS1 (thrombospondin 1)
- TNF (tumor necrosis factor)
- TP53 (tumor protein p53)
- XIAP (X-linked inhibitor of apoptosis)

Gene list: busulfan CTD 00005543
